abnormal periderm development
Mus musculus, Mouse Genome Informatics, Mammalian Phenotype annotations of single-gene genotypes

abnormal formation of the outermost layer of the bilaminar embryonic/fetal epidermis; periderm cells emerge at approximately E9.5 and form simple squamous epithelium, the most superficial embryonic layer; these cells form the first, but temporary, embryonic permeability barrier, and are replaced by the cornified envelope, that forms during keratinocyte stratification, by E16.5

Identifier: MP:0013531
Synonyms: abnormal epitrichium development
Parent terms: is a abnormal periderm morphology

Genes whose perturbation gives this phenotype (5):
- Irf6 (interferon regulatory factor 6): Irf6<Gt(OST398253)Lex>/Irf6<Gt(OST398253)Lex> PMID:24360809; Irf6<Gt(OST398253)Lex>/Irf6<+> PMID:24360809
- Tgfb3 (transforming growth factor, beta 3): Tgfb3<tm1Doe>/Tgfb3<tm1Doe> PMID:25358290
- Fgf10 (fibroblast growth factor 10): Fgf10<tm1Ska>/Fgf10<tm1Ska> PMID:16720875
- Ripk4 (receptor-interacting serine-threonine kinase 4): Ripk4<tm1Pmh>/Ripk4<tm1Pmh> PMID:25430793
- Grhl3 (grainyhead like transcription factor 3): Grhl3<tm1Bogi>/Grhl3<tm1Bogi> PMID:24360809; Grhl3<tm1Bogi>/Grhl3<+> PMID:24360809
